Organism: Saccharomyces cerevisiae S288C
Source: Saccharomyces Genome Database phenotype annotations

Genes whose perturbation gives this phenotype (1):
- BDF1 (chromatin-binding protein BDF1): null, classical genetics, no growth PMID:7816623

Phenotype: utilization of carbon source: absent (melibiose)
Parent terms: is a utilization of carbon source: absent
